Transcription factor: ZNF763 (zinc finger protein 763)
Species: Homo sapiens
Database: ChEA3 tissue library, ovary
Content: genes co-expressed with the factor in samples of this tissue

Co-expressed genes (300):
ZNF10, ANGEL2, SWT1, SLC25A52, ZNF44, BRAP, PMS2P4, VPS54, METTL14, FABP2, WFDC11, OR7E159P, ZNF177, MKNK2P1, RP11-1082I11.2, TMEM196, TMEM207, GCSHP2, NAP1L2, SKP1P3, RP11-395A23.1, OR4E2, TRAV1-1, OR4A41P, TRIM60P18,
CTD-2014N11.2, VN1R76P, OR7E89P, OR5B3, RP11-91J3.1, RP11-665E10.5, SPATA31D2P, RP11-629B11.4, CEACAMP9, ZSWIM5P1, ZFRP1, DPRXP3, RP11-688H10.1, MTND5P6, ZPBP2, RP11-760D2.13, CTD-2158P22.1, OR6V1, STOX1, MED15P6, EFCAB14P1, RP11-864G5.1, RPL10AP1, H2AZP4, RP11-30P21.2,
SRPK2P1, MTND5P35, CLDN18, UBE2V1P6, KRT18P51, GS1-124K5.12, RP11-365D9.1, MTCO2P11, XPO6P1, OR7E116P, MFSD1P1, RP11-64C12.3, SEPTIN14P19, AC004987.9, CTD-2540L5.9, SHISA9, OR14J1, RPS6P25, RP11-503N18.5, CTD-2381F24.1, KLHL10, SLC16A6P1, PBX2P1, RP11-18M17.1, NPIPA5,
SETP4, FTH1P22, TBC1D32, CTD-2521M24.4, SPANXN1, ANKK1, DNAJC8P1, PIGUP1, SEPTIN7P9, TAS2R19, BCAS2P2, XKR9, AC009963.5, LINC00266-2P, P2RY10, MTND1P28, ANKDD1B, ARHGAP40, BCLAF3, CSNK2A3, CDC27P1, ZNF844, ZNF577, RPL36AP43, RPL23AP25,
RP11-749H20.3, CD33, N4BP2, RPL7AP26, RP11-23F23.3, GIN1, DPH3P1, ZNF709, TRAV8-3, RP13-401N8.3, ZNF558, AC105342.1, RP11-369K16.1, RP11-428G5.7, ZNF75BP, ZNF561, RPL31P7, ZNF841, DDX43P1, ZNF224, MTA3, RP11-597D13.7, AC019070.1, OR4A19P, GLB1L,
ATF7IP2, PABPC1L2B, ZNF807P, ZNF254, TRIM13, PTBP2, AE000660.4, ERMN, KRT8P31, LRIG2, SMIM7, CYP7B1, RPL7P41, SERINC4, HSP90AB3P, RPL13P4, ZNF831, CD28, RP3-499B10.3, RP11-83J16.1, AC079248.1, SRD5A1, IL17RE, DFFBP1, MTND5P7,
PRKG1, USP29, RP4-730K3.3, KRABD2, DMXL2, GLRA3, FAR1P1, CFAP54, ZNF90P1, SUCLG2P2, ASCL3, SYNPR, BTBD10P1, TMX2-CTNND1, FZD4, ZNF627, PLA2G4C, DOCK11P1, GAPDHP71, ZBTB35, ITM2BP1, FTH1P23, MARCKSL1P2, RP11-69L16.6, FBXO36,
SCLY, ZNF849P, ZNF84, KRTAP4-1, AC004893.10, ZNF441, AC003002.6, BAZ2B, DPH3P2, SH2D4A, RPS27AP2, TRIM22, MYT1, TBR1, YWHAQP5, RP11-1217F2.9, RPL7P14, RALGAPA1P1, CFAP91, IMMP1LP1, FEM1AP4, ZFP30, OR52X1P, P2RX3, GAB3,
SCAPER, KCNK4, ICA1L, NANOGNBP3, RHOXF2B, TMA16P2, CTD-2014B16.2, OR4K7P, ZNF440, RP11-506B6.7, OR11J2P, HNRNPA3P11, RP11-69H14.9, ZNF605, CTD-2083E4.5, ATXN1, CAMSAP2, ZFP37, CTD-2369P2.10, ERCC6L2, CTD-3035D6.1, LAGE3P1, ACSF3, PECR, FKBP14,
RP11-146E13.5, ZNF98, CPLANE1, ABHD18, CCDC30, ZNF433, MYCT1, ZNF99, CCP110, ZNF136, CTD-2666L21.1, RAB39A, KRT37, AP000866.1, RMI1, ZNF141, CBX7, WDR11, LDHAL6CP, RPS8P3, RPS11P6, RPS20P24, TTC29, IKZF2, C3orf86P,
OSTCP8, FBXO15, FAM133CP, AC090602.2, DHX9P1, CLPX, RP11-274J7.3, OR4A14P, ZNF33A, ZSCAN4, ZNF780A, NPIPA8, FPGT-TNNI3K, ZNF726, ZNF347, THAP5, KIAA1143, SLC35G4, HERC6, GS1-44D20.1, PAIP1P1, TUBGCP5, SHANK1, RP11-293A21.2, PLD4,
FAM186A, CYP2A7, ZNF595, ADAM21P1, RP5-827C21.1, GPATCH2, CSMD2, ZNF285, SEC14L5, SCART1, CCSER1, ATP6V0A4, VWA5B1, RP11-252O18.3, FARSBP1, FOXI3, RP11-382B18.3, EEF1A1P22, KIF5B, EBF2, HNRNPA1P49, ZNF326, RP11-416N13.1, MPHOSPH8, SNX18P3
